Organism: Homo sapiens
Source: DisGeNET, all sources
Class: Disease or Syndrome

Score 0.3 or more (12):
- JAK2 (Janus kinase 2)
- CALR (calreticulin)
- SH2B3 (SH2B adaptor protein 3)
- MPL (MPL proto-oncogene, thrombopoietin receptor)
- THPO (thrombopoietin)
- IFNA2 (interferon alpha 2)
- TET2 (tet methylcytosine dioxygenase 2)
- TP53 (tumor protein p53)
- TGFB1 (transforming growth factor beta 1)
- FGF2 (fibroblast growth factor 2)
- PDGFA (platelet derived growth factor subunit A)
- PDGFB (platelet derived growth factor subunit B)

Score 0.1 to 0.3 (6):
- MYB (MYB proto-oncogene, transcription factor)
- ABL1 (ABL proto-oncogene 1, non-receptor tyrosine kinase)
- BCR (BCR activator of RhoGEF and GTPase)
- CD34 (CD34 molecule)
- CD177 (CD177 molecule)
- ASXL1 (ASXL transcriptional regulator 1)

Score below 0.1, mostly text-mined (202):
PRB1, SOAT1, EPO, IDH2, IFNA1, IFNA13, STAT5A, AR, SRSF2, STAT5B, VEGFA, LINC01152, F2, F5, GATA1, IDH1, SELP, BCL2, F3, IL6, NFE2, STAT3, SOCS3, DERL1, BAX,
CBL, CD63, CRP, CSF2, CSF3R, CTNNB1, EPOR, EVPL, EZH2, FLI1, G6PD, CXCL8, ITGAM, ITGB3, KIT, LCN2, MDM2, MMP9, MVD, MYC, NOS3, PGF, PTX3, SELE, STAT1,
TERT, TFPI, HMGA2, SOCS1, HBS1L, HPSE, SF3B1, RN7SL263P, ADM, AKT1, ANXA5, APOA1, FASLG, ARG2, ARSA, BAK1, CCND1, BCL2L1, BCL2L2, BDNF, BID, BNIP3L, CALB2, CASP9, RUNX1T1,
CD14, CD69, CDH13, CDR1, AKR1C4, CHI3L1, CHIT1, CISH, CPB1, ACE, EDN1, ERCC2, FANCB, FCGR2A, FLII, FLT1, GGT1, NR3C1, CXCL1, H2AX, SERPIND1, HFE, HIF1A, HLA-B, HSPA4,
IFI27, IFNG, IGF1, IGF2, IGH, IL3, IL6ST, CXCR1, CXCR2, IL10, ITGA2B, ITGB2, JAK1, LDHA, LDHC, LGALS3, LIG3, SMAD4, MCAM, MFGE8, ATXN3, MMP2, MT-CO1, MTHFR, NFATC2,
GNE, NRAS, NTRK1, PAEP, SERPINE1, PCNA, PDGFRA, PROC, PROS1, PTGS1, RAP1A, RARS1, REN, S100A8, S100A9, S100A12, ACSM3, CXCL12, SELENOP, SLC14A1, SPP1, THBS1, TLR4, U2AF1, UCP2,
CXCR4, LAP, SLC14A2, CNTNAP1, DLK1, SOCS2, USP14, MYOM2, GDF15, HDAC9, HDAC6, LRPPRC, PIAS3, WDR4, CHEK2, DKK1, DAAM1, MTUS2, DKK3, NAAA, IL37, RABGEF1, SETD2, IL22, PTOV1,
TERF2IP, BCOR, MTUS1, HAMP, ACE2, HDAC11, FIP1L1, QTRT1, SESN2, PRAM1, HAVCR2, MLIP, NLRP3, CYGB, MIR125A, MIR143, MIR203A, MIR221, MIR490, MIR146B, GGTLC5P, GGTLC3, GGT2P, GGTLC4P, BCL2L2-PABPN1,
MIR4639, AK6

Disease: Thrombocythemia, Essential
UMLS: C0040028
